GO term: ubiquitin-dependent glycoprotein ERAD pathway
Species: Drosophila melanogaster
Database: Gene Ontology annotations
Description: An ERAD pathway whereby endoplasmic reticulum (ER)-resident glycoproteins are targeted for degradation. Includes differential processing of the glycoprotein sugar chains, retrotranslocation to the cytosol and degradation by the ubiquitin-proteasome pathway. A glycoprotein is a compound in which a carbohydrate component is covalently bound to a protein component.
Identifier: GO:0097466
Synonyms: ER-associated glycoprotein degradation; glycoprotein ERAD; gpERAD
Parent terms: is a glycoprotein catabolic process; is a ERAD pathway; is a response to glycoprotein
Aspect: biological process
Evidence codes: IBA biological aspect of ancestor; IMP mutant phenotype

Genes annotated directly (2):
- Edem1 (ER degradation enhancer, mannosidase alpha-like 1): involved in, IMP PMID:25716426; IBA
- Edem2 (ER degradation enhancer, mannosidase alpha-like 2): involved in, IMP PMID:25716426; IBA
